GO term: positive regulation of mitotic spindle elongation
Species: Rattus norvegicus
Database: Gene Ontology annotations
Description: Any process that activates or increases the frequency, rate or extent of mitotic spindle elongation.
Identifier: GO:1902846
Synonyms: positive regulation of spindle elongation during mitosis; up regulation of mitotic spindle elongation; up regulation of spindle elongation during mitosis; up-regulation of mitotic spindle elongation; up-regulation of spindle elongation during mitosis; upregulation of mitotic spindle elongation
Parent terms: is a regulation of mitotic spindle elongation; is a positive regulation of mitotic sister chromatid segregation
Regulates: positively regulates mitotic spindle elongation
Aspect: biological process
Evidence codes: IEA electronic annotation; ISO sequence orthology

Genes annotated directly (1):
- Numa1 (nuclear mitotic apparatus protein 1): involved in, IEA; ISO
